GO Biological Process 2026
Organism: Homo sapiens
Source: Enrichr
Each entry lists genes annotated to a Gene Ontology biological process.

COL17A1, DST, ITGB4, LAMC1, PLEC (Hemidesmosome Assembly (GO:0031581))
AHSP, ALAS1, ALAS2, AMBP, INHA, INHBA (Hemoglobin Metabolic Process (GO:0020027))
AVPR2, FLI1, GPI, HPS4, NFE2, P2RY12, VWF (Hemostasis (GO:0007599))
ANGPT1, B3GALT6, B4GALT7, CSGALNACT1, GLCE, SLC10A7, XYLT1, XYLT2 (Heparin Proteoglycan Biosynthetic Process (GO:0030210))
ANGPT1, CSGALNACT1, GLCE, IDUA, NAGLU, SLC10A7 (Heparin Proteoglycan Metabolic Process (GO:0030202))
CLC, FOXP3, HLA-B, HLA-G, IL2RA, LILRB2, TGFBR2 (Regulation of T Cell Tolerance Induction (GO:0002664))
E2F7, E2F8, PCK1, PCK2, PROX1 (Hepatocyte Differentiation (GO:0070365))
BCAR1, HGF, MET, MUC20, NRP1, PAK1, RAC1, STMN1 (Hepatocyte Growth Factor Receptor Signaling Pathway (GO:0048012))
ALOX12, ALOX12B, ALOX15, ALOX15B, ALOXE3, GSTM1, GSTM2, GSTP1 (Hepoxilin Biosynthetic Process (GO:0051122))
AGXT, AGXT2, GRHPR, HOGA1, HYI, MGAT4A (Glyoxylate Metabolic Process (GO:0046487))
SLC17A3, SLC37A1, SLC37A2, SLC37A3, SLC37A4 (Hexose Phosphate Transport (GO:0015712))
DACT2, PAX2, PAX8, PKD1, PTCH1, SHH, TFAP2B, WNT7B (Collecting Duct Development (GO:0072044))
ARL6IP5, FIS1, GRM7, SLC43A1, SLC43A2 (Negative Regulation of Organic Acid Transport (GO:0032891))
HDC, HNMT, PRG3, SLC22A3, SLC29A4 (Histamine Metabolic Process (GO:0001692))
F2R, NOS3, NOTCH1, PRDX5, SOX9 (Homeostasis of Number of Cells Within a Tissue (GO:0048873))
CARD9, CX3CR1, LRRC19, MUC2, NAPEPLD, NOD2, SPRR2A, ST6GALNAC1 (Host-mediated Modulation of Intestinal Microbiota Composition (GO:0048874))
DDX56, FBXL2, FMR1, PHB1, TMEM41B, VAPB (Host-mediated Perturbation of Viral RNA Genome Replication (GO:0044830))
ACOX1, CYBA, DUOX1, DUOX2, DUOXA1, DUOXA2, MAOB, SOD1 (Hydrogen Peroxide Biosynthetic Process (GO:0050665))
AMPD1, AMPD2, AMPD3, ATIC, GART, HPRT1, PAICS, PFAS (IMP Biosynthetic Process (GO:0006188))
NT5C, NT5C1A, NT5C2, PNP, XDH (IMP Catabolic Process (GO:0006204))
HERC5, ISG15, UBA7, UBE2E1, UBE2E2, UBE2L6 (ISG15-protein Conjugation (GO:0032020))
CYP4F12, CYP4F2, CYP4F3, DPEP1, DPEP2 (Icosanoid Catabolic Process (GO:1901523))
RRAS, RUNX1, SPI1, TET2, TOX (Leukocyte Differentiation (GO:0002521))
AMDHD1, CARNMT1, CARNS1, HAL, HDC, HNMT, UROC1 (Imidazole-containing Compound Catabolic Process (GO:0052805))
CFB, FNIP1, IRF2BP2, KIT, LRRC8A, SYVN1 (Immature B Cell Differentiation (GO:0002327))
CYREN, LIG4, NHEJ1, PRKDC, TCF3, XRCC4 (Immunoglobulin V(D)J Recombination (GO:0033152))
CCL19, CCL21, CD6, CD81, CORO1A, MSN, PRF1 (Immunological Synapse Formation (GO:0001771))
ANK3, FBP1, KCNA1, RYR3, SLC41A1, SLFN14 (Cellular Response to Magnesium Ion (GO:0071286))
SLC1A5, SLC38A1, SLC38A2, SLC38A3, SLC38A5 (L-glutamine Import Across Plasma Membrane (GO:1903803))
CCR2, HMOX1, IL6, MAPK9, TLR3, TNF (Inflammatory Response to Wounding (GO:0090594))
CHRNA4, DRD4, GLRA1, INSYN1, INSYN2A, NLGN3, NPAS4 (Inhibitory Postsynaptic Potential (GO:0060080))
JAG2, MYO6, PDZD7, SLC4A7, TOMT, USH1C (Inner Ear Auditory Receptor Cell Differentiation (GO:0042491))
ADGRV1, GRXCR1, MYO6, PDZD7, USH1C, USH2A, WHRN (Inner Ear Receptor Cell Differentiation (GO:0060113))
IMPA1, IMPA2, ISYNA1, MIOX, PPIP5K1, PPIP5K2 (Inositol Metabolic Process (GO:0006020))
ERO1B, P4HB, PCSK2, SLC30A5, SLC30A8, YIPF5 (Insulin Processing (GO:0030070))
ACE2, CLTRN, GRK2, KCNB1, SLC18A3, STX1A (Positive Regulation of Amine Transport (GO:0051954))
CLTRN, PTPRN, PTPRN2, RAB11B, RAB11FIP2, RAB11FIP5, SELENOT (Insulin Secretion Involved in Cellular Response to Glucose Stimulus (GO:0035773))
ACVRL1, BSG, CCM2, CSNK2B, CTNNB1, PRKD2, RHOB (Morphogenesis of an Endothelium (GO:0003159))
IL11, IL11RA, IL6ST, JAK1, STAT3 (Interleukin-11-mediated Signaling Pathway (GO:0038154))
IL17A, IL17RA, IL17RC, MAP3K7, TRAF3IP2, TRAF6 (Interleukin-17A-mediated Signaling Pathway (GO:0038173))
